# PET117

Organism: Homo sapiens
Source: miEAA, NPInter mature

microRNAs (10):
- hsa-miR-3064-5p
- hsa-miR-6504-5p
- hsa-miR-181c-3p
- hsa-miR-205-3p
- hsa-miR-181d-5p
- hsa-miR-181b-5p
- hsa-miR-181a-3p
- hsa-miR-193a-3p
- hsa-miR-4262
- hsa-miR-193b-3p
